DNA repair-dependent chromatin remodeling
Mus musculus, Gene Ontology annotations

A chromatin remodeling process that allows DNA repair enzyme to access genomic DNA and repair DNA lesions.

Identifier: GO:0140861
Synonyms: DNA damage-dependent chromatin remodelling
Parent terms: is a chromatin remodeling; part of DNA damage response
Aspect: biological process
Evidence codes: IBA biological aspect of ancestor; IDA direct assay; IEA electronic annotation; IMP mutant phenotype; ISO sequence orthology; ISS sequence or structural similarity

Genes annotated directly (12):
- Apbb1 (amyloid beta precursor protein binding family B member 1): involved in, ISO
- Hdgfl2 (HDGF like 2): involved in, IEA
- Hpf1 (histone PARylation factor 1): involved in, ISS; IBA; IEA; ISO
- Kat5 (K(lysine) acetyltransferase 5): acts upstream of or within, ISO | involved in, IEA; ISO
- Kdm1a (lysine (K)-specific demethylase 1A): acts upstream of or within, IDA PMID:24217620; ISO PMID:24217620
- Parp1 (poly (ADP-ribose) polymerase family, member 1): acts upstream of or within, ISO
- Parp2 (poly (ADP-ribose) polymerase family, member 2): acts upstream of or within, ISO | involved in, ISS; IEA; ISO
- Prkdc (protein kinase, DNA activated, catalytic polypeptide): acts upstream of or within, ISO
- Sirt1 (sirtuin 1): acts upstream of or within, ISO | involved in, IEA; ISO
- Sirt6 (sirtuin 6): involved in, IDA PMID:32584788
- Sirt7 (sirtuin 7): involved in, IMP PMID:27225932; ISS; IBA; IEA; 1 more
- Uimc1 (ubiquitin interaction motif containing 1): involved in, IBA; ISO

Genes annotated directly: involved in, ISS; IEA; ISO (6):
- Aplf (aprataxin and PNKP like factor)
- Babam1 (BRISC and BRCA1 A complex member 1)
- Ctps1 (cytidine 5'-triphosphate synthase 1)
- Dtx3l (deltex 3-like, E3 ubiquitin ligase)
- Ep300 (E1A binding protein p300)
- Pcna (proliferating cell nuclear antigen)

Genes annotated directly: involved in, ISS; ISO (6):
Trip12, Ubr5, Rnf168, Brcc3dc, Phf1, Brcc3

Genes annotated directly: involved in, IEA; ISO (5):
Usp3, Hdac3, Asf1a, Usp51, Rnf8
